protein transport within lipid bilayer (GO:0032594)
Mus musculus, miEAA, GO Annotations indirect mature

microRNAs (4):
- mmu-miR-124-3p
- mmu-miR-223-3p
- mmu-miR-26a-5p
- mmu-miR-362-5p
